microRNA set: UAUUAAG
Species: Homo sapiens
Database: miEAA, miRBase Seed family mature

microRNAs (1):
hsa-miR-4477a
